GO term: phosphatidylserine binding
Species: Caenorhabditis elegans
Database: Gene Ontology annotations
Description: Binding to phosphatidylserine, a class of glycophospholipids in which a phosphatidyl group is esterified to the hydroxyl group of L-serine.
Identifier: GO:0001786
Parent terms: is a phospholipid binding; is a anion binding; is a modified amino acid binding
Aspect: molecular function
Evidence codes: IBA biological aspect of ancestor; IDA direct assay

Genes annotated directly (7):
- nex-4 (Annexin): enables, IBA
- psr-1 (Bifunctional arginine demethylase and lysyl-hydroxylase psr-1;JmjC domain-containing protein): enables, IDA PMID:14645848; IDA PMID:25564762
- nex-3 (Annexin): enables, IDA PMID:17169974; IBA
- ttr-52 (Transthyretin-like protein 52): enables, IDA PMID:20526330; IDA PMID:22713871
- nrf-5 (Nose resistant to fluoxetine protein 5): enables, IDA PMID:22727700
- nex-2 (Annexin): enables, IDA PMID:17169974; IBA
- ipla-1 (Intracellular phospholipase A1): enables, IDA PMID:23007400
